microRNA set: GO0004438 phosphatidylinositol 3 phosphatase activity
Species: Homo sapiens
Database: miEAA, miRWalk GO mature

microRNAs (41):
hsa-mir-106a, hsa-miR-29b-3p, hsa-miR-877-5p, hsa-miR-519d-3p, hsa-miR-193b-3p, hsa-miR-20a-5p, hsa-miR-93-5p, hsa-miR-144-3p, hsa-miR-106a-5p, hsa-miR-23b-3p, hsa-miR-125b-5p, hsa-miR-145-5p, hsa-miR-221-3p, hsa-miR-21-5p, hsa-miR-141-3p, hsa-miR-22-3p, hsa-miR-19b-3p, hsa-miR-423-5p, hsa-mir-106b, hsa-miR-106b-5p, hsa-miR-23a-3p, hsa-miR-216a-5p, hsa-miR-181a-5p, hsa-miR-29a-3p, hsa-miR-181b-5p,
hsa-miR-18a-5p, hsa-miR-17-5p, hsa-let-7e-5p, hsa-miR-222-3p, hsa-miR-92a-3p, hsa-miR-214-3p, hsa-miR-106b-3p, hsa-miR-519a-3p, hsa-miR-27b-3p, hsa-miR-19a-3p, hsa-miR-519c-3p, hsa-miR-494-3p, hsa-miR-217-5p, hsa-miR-107, hsa-miR-26a-5p, hsa-miR-103a-3p
